Organism: Homo sapiens
Source: miEAA, NPInter mature

microRNAs (8):
- hsa-miR-3064-3p
- hsa-miR-6504-3p
- hsa-miR-217-5p
- hsa-miR-326
- hsa-miR-323a-3p
- hsa-miR-330-3p
- hsa-miR-106a-3p
- hsa-miR-299-3p

microRNA set: RP11-57H14.4
